platyspondylia
Mus musculus, Mouse Genome Informatics, Mammalian Phenotype annotations of single-gene genotypes

flatness of the bodies of the vertebrae; one or many vertebrae may be affected

Identifier: MP:0011175
Synonyms: flat vertebral bodies; flattened vertebrae; flattened vertebral bodies; platyspondylisis; platyspondyly
Parent terms: is a abnormal vertebral body morphology; is a abnormal vertebrae shape

Genes whose perturbation gives this phenotype (5):
- Hapln1 (hyaluronan and proteoglycan link protein 1): Hapln1<tm1Nid>/Hapln1<tm1Nid> PMID:9988279
- Col2a1 (collagen, type II, alpha 1): Col2a1<Rgsc856>/Col2a1<Rgsc856> PMID:21538020; Col2a1<Rgsc413>/Col2a1<Rgsc413> PMID:26545783
- Tmem53 (transmembrane protein 53): Tmem53<em1Ikeg>/Tmem53<em1Ikeg> PMID:33824347
- Slc35d1 (solute carrier family 35 (UDP-glucuronic acid/UDP-N-acetylgalactosamine dual transporter), member D1): Slc35d1<tm1Hko>/Slc35d1<tm1Hko> PMID:17952091
- Mir140 (microRNA 140): Mir140<em1Tkob>/Mir140<em1Tkob> PMID:30804514; Mir140<em1Tkob>/Mir140<+> PMID:30804514
